Set: gamma-aminobutyric acid signaling pathway
Species: Homo sapiens
Database: Harmonizome dataset GO Biological Process Annotations 2023
Description: The series of molecular signals generated by the binding of gamma-aminobutyric acid (GABA, 4-aminobutyrate), an amino acid which acts as a neurotransmitter in some organisms, to a cell surface receptor. (Gene Ontology, GO_0007214)
Link: http://amigo.geneontology.org/amigo/term/GO_0007214
Set type: biological process
Association: gene-biological process associations from curated gene annotations
Measurement: association by literature curation

Genes (21):
GABBR1 GABBR2 GABRA1 GABRA2 GABRA3 GABRA4 GABRA5 GABRA6 GABRB1 GABRB2 GABRB3 GABRE GABRG1 GABRG2 GABRG3 GABRR1 GABRR3 GNAI2 GPR156 SHISA7 SLC12A2
